Organism: Homo sapiens
Source: Enrichr library ARCHS4 Kinases Coexp
Set type: genes whose expression correlates most with the named gene across public RNA-seq samples
Resource: http://amp.pharm.mssm.edu/archs4

Genes (299):
SMCR8, FOXO4, TAF1, PCNX3, ARHGEF12, CNOT3, USP34, ATP11B, PKD1, DDX17, GLYR1, MLLT6, SORT1, RPRD2, SCAF1, ZSWIM8, DYRK1A, DMTN, CIT, SRRM2, MTSS2, CLSTN1, UBTF, RPTOR, CPSF7,
SRCAP, SETD5, MED13, DOCK9, RBM33, TRAK2, NFE2L1, SSH2, INCENP, SEPTIN8, NFIC, KAT6A, DIDO1, MAPK8IP3, INTS1, ATP1A1, ATP2A2, SYNE1, TCF20, ANKHD1-EIF4EBP3, NR2C2, MED12, UBR4, MYH9, ATXN7L3,
MINK1, LDB1, WDTC1, GATAD2B, PURB, KMT2B, GCN1, EPB41L2, SMC1A, ZNF592, RERE, MEF2D, KLF13, PKD1P1, ZNF609, ASXL2, ZBTB4, HNRNPUL2, KDM2A, UGGT1, RAI1, TMEM63B, NCOA2, EP300, TRRAP,
UTRN, TNPO2, ZC3H7B, AGPAT3, TLN1, TRAPPC10, PKP4, DVL3, ASXL1, PCNX1, NSD2, NUMA1, TET3, KMT2A, SETD1A, IQSEC1, TRIM10, HTT, MKI67, NOTCH2, SMG7, PTPRJ, DMXL1, EIF2AK1, MCM3AP,
SPTB, AP2B1, BLTP1, CHD3, AHCTF1, FAM168A, OSBP2, ACIN1, RANBP10, KDM7A, ABCA2, BLTP2, CARM1, MAP4, PLCG1, CNOT1, DCAF12, ECPAS, STRN, CUL9, RNF10, POLR2A, MDC1, MTCL2, NUFIP2,
MPRIP, NUP210, SKI, RALGAPB, LMTK2, UBP1, PRR12, SIK3, PRPF8, MAML1, LNPEP, ASH1L, ACACA, HCFC1, CHD8, DDX42, RNF169, KMT2C, PRKDC, HUWE1, GTF2I, GNB1, POM121, YBX3, ARHGEF2,
MED13L, IQGAP1, SPTAN1, AHNAK, NACC2, CDC42BPB, CDK12, MBNL3, UPF1, BRD2, HERC2, DYNC1H1, KDM3B, SP1, SBF1, FECH, MFN2, MICAL3, MACF1, ZNF664, GSPT1, HECTD1, ARID1A, RP11-1212A22.1, BCOR,
UBAP2L, POM121C, ATP11A, SNRNP200, SEC16A, NPIPA1, CIC, USP7, SLC25A37, TRIM58, EIF4G1, EPB41, CREBBP, MARCHF8, NFIX, SREBF2, BIVM-ERCC5, TGOLN2, CDKN1B, SYNGAP1, USP19, HNRNPUL2-BSCL2, SPEN, RANBP2, ELK4,
PTPN11, HECTD4, PRRC2C, SORL1, HNRNPU, PACS1, GTF3C1, TRIP12, RP11-438J1.1, TSPO2, AKAP13, DIAPH1, AFF1, ARHGEF11, PRRC2A, ADAR, ERBIN, DICER1, FAM168B, CABIN1, UBR5, NIPBL, PPP1R9B, BAZ2A, HERC1,
ATXN2L, MAN2A2, MTOR, USP24, SUPT6H, EPB42, MECP2, TAOK2, LENG8, SLC7A1, ATG2B, SETX, FOXO3, ADD1, RAB5B, SETD1B, ZFP91, ANK1, MARK2, ZZEF1, PRRC2B, IGF2R, NSD1, NPIPB5, NUP153,
SF1, SPTBN1, HNRNPUL1, KAT2B, DNM2, UBQLN1, MYCBP2, VPS13D, HIPK2, UBE2H, ATM, KDM5C, SMCHD1, ANKRD52, SMG1, EP400, NOP9, DIP2B, ESYT2, YLPM1, XPO7, SMARCA2, MARF1, TNS1, PBX2,
BIRC6, TACC1, PPP3R1, ARHGAP35, NPIPB3, ATXN1L, NFAT5, HIVEP2, PCNT, TAF15, ATN1, NCOR2, WDR26, PI4KA, RP11-958N24.1, DENND11, LARP1, AP000769.1, GBF1, SYMPK, WASH5P, INPPL1, WDFY3, PICALM

Gene set: WNK1 human kinase ARCHS4 coexpression
